Organism: Homo sapiens
Source: ChEA3 tissue library, prostate
Content: genes co-expressed with the factor in samples of this tissue

Co-expressed genes (300):
ZFP36L2, IL4R, SLC12A4, STING1, INPP5D, FGFR1, MCC, STAT6, STOM, NRP2, TEAD3, PALLD, GSN, ARHGAP23, NID1, PCDHGC3, FOSL2, RFTN1, FBXL7, FHL2, CYBRD1, KANK1, SPTBN1, EVA1C, ZNF655,
PDGFRA, HLA-E, TIMP3, KDR, FZD7, ZNF516, ROR2, RHOQ, RBMS1, PML, EVC2, IRF2, PLXND1, DHRS3, COL27A1, PID1, ARHGEF3, MMP2, RBPMS, SH3PXD2B, PCDH18, NLRP1, ETS2, EMILIN1, THSD4,
DENND2B, A4GALT, WIPF1, EHD2, EYA2, CD93, ADCY5, FBXO32, DNAAF9, BHLHE40, MVP, INPP1, FBLN1, ZFP36L1, UBA7, TRANK1, ZBTB4, EOGT, SPARCL1, PDGFRB, OBSL1, TCF7L1, SEMA4C, CYP27A1, DKK3,
EBF4, TPM2, EDNRA, KLF7, PXDC1, PARM1, DUSP1, ATP2B4, SH3PXD2A, GAS6, TRAF3IP2, TTC7A, SYNPO, NPR2, PLSCR4, SH3TC1, SNX33, PRKD2, DMPK, FGFR2, KRT15, FGD5, ITGA9, FAM107A, FOXO1,
C1S, EFEMP2, VANGL2, ANGPTL2, STK24, TGFBR2, SIK3, WWC2, STAT5A, COL15A1, FYN, TNS1, ADAMTS10, DAB2, PDLIM4, SPEG, KSR1, SLIT3, GJA1, CD34, JUNB, ENG, AHSA2P, CDC42EP3, ARMCX2,
ADGRA2, SVIL, INSR, CX3CL1, CEBPD, SOCS3, MATN2, PHF1, RGS12, LAMA4, BOC, SFRP1, CRISPLD2, KCTD10, CTDSP2, PLEKHA4, HDAC4, ATP10D, CSF1R, LIMS2, PARVA, HLA-B, TRAPPC12, SPRY1, PLEKHG1,
FCGRT, CSRNP1, PLAGL1, LMCD1, PLXNA2, CAST, SOD3, AFAP1L2, XYLT1, CEP68, NACAD, PLXNB1, FAM193B, ITPRIP, PRRX1, PPL, SLIT2, PPP1R13L, WNT5B, NDNF, HLA-A, FBLIM1, FILIP1L, AKNA, ADAMTS9,
FMNL2, MYLK, MAML2, HOXD10, SORBS3, EGR1, MRC2, CFH, MEIS3, HOXD9, CTSB, MXRA7, VILL, DUOX1, RASGRF2, EXOC6B, SATB1, IGFBP4, AMT, IQSEC1, FRMD4B, SERPINF1, CTDSP1, GPC1, AUTS2,
TMEM43, CPAMD8, LTBP2, ARHGEF40, FOXF1, TAGLN, COL14A1, PLPP3, MCAM, CDC50B, POPDC2, PCDH10, ARHGEF17, LTBP1, CD74, WWTR1, TGOLN2, LCAT, COL16A1, IFI16, FCHSD1, NECTIN2, PTPN14, ACTG2, NFE2L2,
UNC5B, GABBR1, SOX13, REV1, SRF, COL18A1, COL7A1, TIPARP, TIMP2, RBFOX2, NTN4, PKD2, AHNAK, RNF217, LPAR6, NAGK, AGPAT4, SLC8A1, MR1, DENND3, TEP1, A2M, AOPEP, HAAO, PDLIM7,
PDGFC, NOTCH4, MYO9B, PRELP, PAMR1, SERPINB9, CNN1, PTGIS, MYOCD, AMOTL1, PLEKHG2, PHLDB2, FLNA, CRTC3, TRAF1, PCDHGB7, CNN3, RIN3, ZNF423, EMCN, ADAM33, AOC3, COL4A2, DAAM2, COL6A3,
SLC40A1, CIC, PARP6, FNBP1, SNED1, CSRP1, TENM3, DLL1, NID2, KCNAB1, LHFPL6, IRAG1, FOS, HEG1, SMTN, KLF4, HTRA3, SYNE1, FHIP2B, PPP1R18, PLSCR1, GADD45B, GPR161, TSHZ3, NPAS2

Transcription factor: EPAS1 (endothelial PAS domain protein 1)
